GO term: molybdopterin-synthase adenylyltransferase activity
Species: Macaca mulatta
Database: Gene Ontology annotations
Description: Catalysis of the reaction: ATP [molybdopterin-synthase sulfur-carrier protein]-Gly-Gly = diphosphate [molybdopterin-synthase sulfur-carrier protein]-Gly-Gly-AMP.
Identifier: GO:0061605
Parent terms: is a adenylyltransferase activity
Aspect: molecular function
Evidence codes: IEA electronic annotation

Genes annotated directly (1):
- MOCS3 (molybdenum cofactor synthesis 3): enables, IEA
